positive regulation of toll-like receptor 2 signaling pathway (GO:0034137)
Homo sapiens, miEAA, GO Annotations indirect mature

microRNAs (159):
hsa-miR-1-3p, hsa-miR-106a-5p, hsa-miR-106b-5p, hsa-miR-122-5p, hsa-miR-1224-3p, hsa-miR-1228-3p, hsa-miR-125a-3p, hsa-miR-125b-5p, hsa-miR-1266-3p, hsa-miR-1277-5p, hsa-miR-1285-3p, hsa-miR-1297, hsa-miR-1304-3p, hsa-miR-130a-3p, hsa-miR-130b-3p, hsa-miR-145-5p, hsa-miR-150-5p, hsa-miR-15b-5p, hsa-miR-17-5p, hsa-miR-186-3p, hsa-miR-190a-3p, hsa-miR-1915-3p, hsa-miR-196a-3p, hsa-miR-196b-5p, hsa-miR-203b-3p,
hsa-miR-205-3p, hsa-miR-20a-5p, hsa-miR-20b-5p, hsa-miR-212-5p, hsa-miR-223-5p, hsa-miR-25-3p, hsa-miR-26a-5p, hsa-miR-26b-5p, hsa-miR-27a-3p, hsa-miR-301a-3p, hsa-miR-301b-3p, hsa-miR-302a-3p, hsa-miR-302b-3p, hsa-miR-302c-3p, hsa-miR-302d-3p, hsa-miR-302e, hsa-miR-3135b, hsa-miR-3155a, hsa-miR-3155b, hsa-miR-3157-5p, hsa-miR-3187-3p, hsa-miR-3187-5p, hsa-miR-32-5p, hsa-miR-320a-3p, hsa-miR-329-3p,
hsa-miR-335-5p, hsa-miR-362-3p, hsa-miR-363-3p, hsa-miR-3652, hsa-miR-3666, hsa-miR-367-3p, hsa-miR-367-5p, hsa-miR-372-3p, hsa-miR-373-3p, hsa-miR-378a-5p, hsa-miR-3934-5p, hsa-miR-3941, hsa-miR-410-3p, hsa-miR-4295, hsa-miR-4297, hsa-miR-4325, hsa-miR-4423-5p, hsa-miR-4430, hsa-miR-4435, hsa-miR-4465, hsa-miR-4495, hsa-miR-454-3p, hsa-miR-4635, hsa-miR-4659a-3p, hsa-miR-4659b-3p,
hsa-miR-466, hsa-miR-4672, hsa-miR-4680-5p, hsa-miR-4701-5p, hsa-miR-4726-3p, hsa-miR-4731-5p, hsa-miR-4755-3p, hsa-miR-4757-5p, hsa-miR-4763-5p, hsa-miR-4768-5p, hsa-miR-4772-3p, hsa-miR-483-3p, hsa-miR-484, hsa-miR-485-3p, hsa-miR-5001-3p, hsa-miR-5011-5p, hsa-miR-504-3p, hsa-miR-505-3p, hsa-miR-508-5p, hsa-miR-5089-5p, hsa-miR-511-3p, hsa-miR-512-3p, hsa-miR-5189-5p, hsa-miR-519d-3p, hsa-miR-520a-3p,
hsa-miR-520b-3p, hsa-miR-520c-3p, hsa-miR-520d-3p, hsa-miR-520e-3p, hsa-miR-520g-3p, hsa-miR-520h, hsa-miR-526b-3p, hsa-miR-548s, hsa-miR-5571-5p, hsa-miR-5581-5p, hsa-miR-5586-3p, hsa-miR-5589-5p, hsa-miR-588, hsa-miR-603, hsa-miR-612, hsa-miR-619-5p, hsa-miR-627-3p, hsa-miR-640, hsa-miR-6501-5p, hsa-miR-6506-5p, hsa-miR-6512-3p, hsa-miR-6514-3p, hsa-miR-661, hsa-miR-6720-5p, hsa-miR-6736-3p,
hsa-miR-6744-3p, hsa-miR-6747-3p, hsa-miR-676-5p, hsa-miR-6764-5p, hsa-miR-6778-3p, hsa-miR-6787-3p, hsa-miR-6790-3p, hsa-miR-6791-3p, hsa-miR-6813-3p, hsa-miR-6821-3p, hsa-miR-6829-3p, hsa-miR-6833-3p, hsa-miR-6836-3p, hsa-miR-6840-3p, hsa-miR-6849-3p, hsa-miR-6860, hsa-miR-6873-3p, hsa-miR-6875-3p, hsa-miR-6878-3p, hsa-miR-6890-3p, hsa-miR-6894-3p, hsa-miR-7158-3p, hsa-miR-744-3p, hsa-miR-764, hsa-miR-766-3p,
hsa-miR-7703, hsa-miR-8086, hsa-miR-8485, hsa-miR-877-3p, hsa-miR-92a-3p, hsa-miR-92b-3p, hsa-miR-93-5p, hsa-miR-939-3p, hsa-miR-942-5p
